Set: IZ in primary visual cortex
Species: Homo sapiens
Database: Harmonizome dataset Allen Brain Atlas Prenatal Human Brain Tissue Gene Expression Profiles
Set type: tissue
Association: gene-tissue associations by differential expression of gene across tissues
Measurement: gene expression by microarray

High expression (1240):
UGT2B15, TNIP3, LINC00261, OR6Q1, OR2G6, CDK15, NLRC5, C1QL4, TTTY13, GRXCR2, CHMP3, CX3CR1, OMP, GPRASP3, GC, TAS2R50, LOC90246, ZNF454, WDR43, BCLAF3, MUC21, OR4M1, RGSL1, STAC2, FOXO4,
FOXD3, PCDHGB3, LTBP4, SLC6A18, HOXD8, FOXN2, RPL36AL, TMEM184A, PDP2, LINC01554, SIT1, UQCRBP1, PAX7, HECTD4, SIGLEC15, LUC7L3, TRARG1, CHRND, ZFAT, PITX1, RNF170, TMEM95, PROKR1, OR3A1, DHRS4L1,
TBCEL, PGC, MST1R, PLEKHO2, GIP, BTNL2, FAM228A, PKD1, PRSS21, LINC02249, FBXO10, CCDC42, LINC01114, LOC644762, SLC26A10P, DUSP21, IAPP, ATAD2B, GHRLOS, CDK13, FAM153B, TNP2, COX7A1, KRTAP4-11, ALPL,
LY6D, CCAR1, PHF14, BCDIN3D, TAF8, SELPLG, JAK3, PERM1, HAUS6, TMEM31, FGF22, MCCD1, STT3B, SEC31B, KRTAP4-1, TMIGD2, WT1-AS, LOC100288367, P2RY13, SLC30A7, ZNF195, KLHL28, ATP4B, CSH2, XIST,
GAGE12J, RNPC3, GLB1L2, OR51S1, HTR1B, TUBB1, RALGAPA1, TNFSF13B, OR10H5, ANP32A, C2CD5, CFAP68, HNRNPU, NLRP1, FAM234A, DCSTAMP, OR52N5, EFCAB13, MCCC2, DIS3, GOLGA6L9, ATP8B4, OR13F1, MUC6, OR1L3,
CEP57, CEP290, RPL26L1, ZDHHC21, RNF38, PATL1, SPATA25, SECISBP2L, MAGEA9, TLR10, EYA3, NUCLEOLIN, RASGRP3, RPL31, PTPN4, G6PC1, RNF207, ZNF37BP, SHPRH, NRIP1, PIAS2, OR10G2, JMJD1C, FBXO24, CCDC171,
RPS4Y2, CCSER1, HSFX1, CWC27, KMT2A, SEMA3C, CRYBA4, LIME1, SET, GPR179, SLC38A9, LOC284926, SIGLEC14, RNASE2, GCH1, SP100, SREK1, PRM3, KRTAP9-2, RPL36A, ADAM33, RPL26, PDX1, ASH1L, GTF2A1,
NOTUM, ZNF879, CRNN, GABPB2, RWDD4, FIRRE, KRT83, IFNL3, GOPC, SLC4A5, ZNF264, ADAM20, HTATSF1, SYCP2L, KRT8, RGPD4, LOC646870, MRPL30, ANKAR, EIF3A, LIF, DNAJB7, OR8J3, HMGN5, KIF27,
ZC3H8, CCDC91, ELF2, GCSAM, SLC44A5, KIF5B, ZNF407, MYOZ3, ADORA3, POTED, RBM12B, RAPH1, HELQ, UTS2R, GPR137C, MMP13, COL8A2, NAT16, SNORD81, HTRA4, CD1A, RFX7, TRPV5, ZNF347, SLC36A3,
RPL32, CLDN23, A2ML1, TSBP1, IZUMO2, RCVRN, MIR663AHG, HOXC5, TUT7, FAM107B, CARD9, MYEOV, NXPE2, LOC100288233, POTEA, GOLGA6L5P, PUS3, CNNM1, ZFC3H1, ITGAM, MS4A1, SPATA46, SEC63, TOMM7, WNT8B,
ZBTB7C, BEST4, ZNF558, TGS1, NOBOX, FCHO2, BDP1, EML4, BIN2, SKIC3, EIF4G3, MAPK8, SETD2, LOC100132977, RUFY2, MIER1, GP1BA, KRTAP4-2, LGALS9C, LAT2, GOLGA8EP, LOC344593, VWA5B2, TRIM63, GHRL,
SPTA1, ABI3, SLC30A4, ZNF644, DRC5, NSA2, TAS2R31, HHEX, MROH1, NBPF15, LCOR, ZFAS1, TLR9, PANX2, TRAK2, SRRM5, PRSS53, GARIN1A, MMGT1, DNAH5, LOC729173, CEP85L, STX2, YTHDC1, SNHG5,
FAM133B, TRIM15, TLR7, DNAJC3, ABL1, DPY19L1P1, CBFB, E2F3, UACA, SYF2, ZNF280D, P2RY12, TAGAP, ZNF268, SPATA3, ZNF292, RGS18, MRPL35, SLC37A2, ROCK1, DNAAF9, VRK2, GBP7, ESF1, STX6,
RPL38, EML6, ARHGAP11A, CD5, CCSER2, LOC100132658, SLAIN2, SBF1P1, MRPS5, ENAH, GZMM, OR5K3, DEFB123, ACE2, TRIQK, LOC100131360, FAM153A, MNDA, ZNF763, RBM25, RPL23AP32, ZNF345, LOC100129478, KIDINS220, PAPPA2,
RBPJ, C9orf163, OR7D2, SPRR1A, ZFR2, SCLT1, FAM76A, UBE2Q2P1, LINC00597, PPP1R12A, RNF168, ARRDC4, ZXDA, PCDHGB1, SUN1, QRSL1, MTR, ZNF184, TRIM40, KRTAP9-8, CACNB4, MGC12916, CASC3, LOC440461, SNHG12,
SLC5A11, LPGAT1, MAS1, RNF182, NOP58, SMG1P1, MTF2, NAA16, FYB1, RPL36, HCP5B, CNOT6L, RPL37, MAFA, TTC14, RANBP6, SIGLEC8, C11orf86, TAF1D, RPS24, GCNA, OR7C2, ZNF124, IDO1, PDGFRA,
DDX46, GUCA2B, HBS1L, UQCRB, RANBP2, MGC34800, KCNE3, NOPCHAP1, DOCK8, HDGFL3, ZCCHC10, HMGA2, SPANXB1, TATDN1, GPATCH4, TTTY7, PHOX2A, DIP2B, DGCR8, CASQ2, DPY19L1, LOC114224, FFAR2, TRIM52, C1QA,
SLC11A1, CD226, R3HDM4, SMC1A, LOC284600, SPMAP1, GPATCH11, MTDH, C20orf141, GOLGA8J, NFAT5, FCGR1BP, ECT2L, CPLX2, PAPOLA, SEPTIN7P2, CCL20, PCK1, PSORS1C1, ZBTB12, CYP11B2, SPINK8, NFKBID, CDC40, LSM12,
ARHGAP11B, SYNJ2BP, ANKRD36BP2, FASTKD2, UPK2, PRRC2C, LINC00654, H4C16, ZBTB35, IGFBPL1, PAXBP1, LOC100287825, ZMYM2, ZNF512, HERC3, CYBB, PRAM1, ZNF236, WSB1, TIMM9, AMTN, TTLL7, UBXN4, KRTAP19-7, ANKRD36C,
TIA1, METAP2, GOLGA2P3Y, SIX6, SLC24A1, MUC17, HMGXB4, KIR2DL4, OR51I2, NAA25, CERS3, CCR5, ACTR2, KRT32, ANGEL2, VN1R10P, DCAF13P3, FOXR1, BAGE3, ALPK3, MCTS1, ZBED11, BAHD1, ROCK2, UBA6,
KIZ, EIF3H, GPAT2, POP1, GLTPD2, CPEB4, DENND3, SAMD4A, REL, SPEM2, LSR, CWC22, SLC35G5, MIR17HG, PCM1, WHRN, LOC401098, DEFB135, OR1D2, LINC00632, TNFRSF18, ANKFY1, NBEAL1, SLC22A7, PCDHA9,
PCBP1-AS1, NACAD, RSBN1L, TMPRSS13, CRX, NEK1, HNRNPA1L2, MIR124-1HG, OR6K2, F2RL1, TRIM51G, STEAP4, RPS29, KRT71, MPHOSPH9, PRB3, CASP8AP2, SLC16A3, PGLYRP4, BTBD18, LOC441728, LRIT2, SERPINB7, EVI2A, RPL39,
SNHG29, ITK, MAPT-AS1, ITGAL, SUCO, CD19, LINC01587, LRP6, OR5A2, SLC4A7, GTF2H5, PNISR, TDRG1, IKZF1, CREBZF, SPRR3, NRIP2, KCNMB3, ANKRD36B, FAT3, LOC440570, REN, EIF5A2, ZNF462, TMEM33,
FANCL, LARGE2, RASA2, LOC199882, RPS4X, OR9Q1, CPED1, KLK2, DNM2, POU2F2, ABRAXAS2, GAB4, LOC284837, ACTRT1, APOBEC3A, OLR1, KRTAP27-1, GNGT2, PCDHGB4, STK10, CD93, ZDHHC22, EFCAB12, LOC642929, ALOX5AP,
TMEM260, CDH24, HIF1A, ACIN1, C3, OSBPL3, LIPJ, RPL37A, ZFP41, CCDC144A, IL12B, LRIF1, LINC01249, VAMP8, AIF1, NACA2, RPS13, MOGAT2, TMED6, TMEM179, LCE1F, TMEM167B, APPL1, NFIB, TPT1P13,
ZBTB10, MDM4, NDST1, ZNF493, SPDYE2, CTAGE1, GMFG, VCX3A, SORL1, IL4R, MAP4K5, RBBP6, CLSPN, IL1R1, ELK3, GPRC5A, SERPINF2, ZCRB1, RPL22, HDHD5-AS1, RPS28, LRRC25, DAZ1, OTUD4, KRTAP9-4,
GPR34, MYO1G, ZNF433, CENPB, CD37, CHD9, SPO11, ARID3C, ZSWIM9, LINC00670, TMEM135, APBB1IP, LENG9, PALS2, AFP, ARL17A, KRTAP5-8, PLA2G2D, KIR2DS4, IGFL3, TPT1, INSL4, LOC284009, LOC388248, KISS1R,
LRTM3, IGSF9B, SETP10, PPM1L, EXTL1, CDH3, TLNRD1, DCDC2B, ATN1, TSR1, SMYD4, CREBRF, PRAMEF12, ZNF451, SLC10A5, RBM28, TYW1B, TASOR2, ACY3, RPL21P44, ATP6V0E2, KIRREL1, FANCM, LYSMD3, BRWD1,
TAS2R9, ITSN1, MIA2, MYMK, FAM90A27P, USP1, COLQ, KRTAP5-7, OR10A4, ZNHIT6, FRG2C, PAQR5, CHMP4C, GLCE, NLRC4, MARF1, PEDS1-UBE2V1, CTSS, CLDN25, KLK4, TLR4, PKNOX2, UNC5CL, OFD1, ZNF594,
PEAK1, CD86, MYL5, RPL24, FBXO25, FLG2, TOP1P2, DCTN4, ZNF529, PTRHD1, DHRS9, SAMD10, MUC5AC, USP6NL, NBPF11, PHF20L1, ASB11, RBM47, LOC100129484, EME2, HCK, CLCF1, MIPOL1, ZSCAN21, MARCHF5,
HERC2P4, SPNS3, ZNF398, PSIP1, KMT2E, CORO2B, MAP3K2, RETN, RPS23, RAD23B, ASAP1-IT1, FLI1, ZNF235, GPT, RPL29P2, ERCC8, GPBAR1, PIK3R3, SPAST, ANKRD49, ZNF613, HNRNPA1P60, ITIH6, CCR1, CRHR2,
LY6G6C, HERC2P2, SHLD2, CDV3, PPBP, ZNF280B, ZNF281, GOLGA8A, DAAM2, TAS2R10, ADORA2A-AS1, PRSS48, RPL21, TRMT10B, DNASE2B, MYL3, CYTH3, SELENOV, MAL, ZNF611, ZNF841, MPHOSPH10, TMEM144, CA13, KRTAP5-11,
LST1, AKT3, SNX30, C1QTNF6, LRCH4, ALX3, UBXN7, PRR15L, GIPC2, LOC731157, LY96, PTPRCAP, STRC, ADGB, RPS15, HBG2, ADTRP, C1QC, LAPTM5, CDKN2A, EPB41L4A, TOGARAM1, XAF1, F2RL2, SUCNR1,
RNASE7, FBXL17, DNAJC24, G6PD, COL14A1, SACK1A, BCLAF1, LOC389765, RPS17, SLC22A5, NOL8, LINC00593, TTC22, IPMK, RPS4Y1, RPL14, APCDD1L, ZG16B, OR10C1, CH25H, EPB41L5, LARP1BP1, MUC2, PELI1, DMTF1,
FAM25C, RPL35, DEFB114, OR11H1, USP38, TTTY15, FOXR2, COMMD2, HLTF, LOC441204, PPBPP1, SLC12A3, BTF3, RPL30, SLC5A3, PPY, MLLT10, LOC100134173, ZNF354A, AKR1D1, DNTTIP2, RPL27A, ZNF705D, LOC648771, NXF3,
RWDD1, PCDHGA9, QRFP, PTH2, EFL1, CYP3A7, RPL34, OR6W1P, C20orf144, SLC35D4, CABP1, DNAJB14, IL34, SDR16C6P, PRELID3A, CLINT1, SLC46A3, ARHGAP39, FOXD4, KLF10, UQCRHP2, SLC25A44, FLJ11292, PADI4, TM4SF4,
HIPK1, HIRIP3, NCR1, RNU12-2P, VTI1A, LOC653602, MAB21L2, LOC389199, NKAPD1, SLC22A14, CEP170, RFFL, HTR6, FBXL20, IL6R, FBXW11, MAP1LC3C, PFDN5, MYADML, NACA4P, RNASE6, DUBR, ZBTB7A, GK3, LOC642943,
ACKR5, ZDHHC19, PCDHB1, HELB, IL12RB1, SLC45A4, ABCG2, FCRL2, NBPF3, TASL, RPL3L, ITGB3, FAM13A, CASZ1, LINC00917, ANP32AP1, SCGB2A2, KLF3-AS1, PRR21, KIT, KDM5A, RUNX1, MON2, GLYATL3, ATP7B,
NYX, RPL19, MARCHF6, TMEM181, RPL23A, TMIGD1, SNHG8, RAPGEF6, OGA, WAS, IGF2BP2, NET1, FOXD4L4, GAPT, STPG4, SEMA4D, PVRIG, AP1AR, TMEM51-AS1, LRRC37A16P, GLIS3-AS1, C1orf162, MYLK, CD200R1, ST18,
ELK4, ADAM10, PIK3AP1, ATRX, GPHB5, SLC25A45, RHAG, TNFRSF17, NRCAM, IFNGR1, DNAJC2, OR8B2, USH2A, PDE7A, KMT2C, COBL, COMMD6, ALOX15, TPT1P8, MS4A14, TFEC, COL26A1, EPM2AIP1, PCDHGC4, PRSS12,
WDR4, KRT8P45, LCE2A, NAA15, TDRD1, TSPAN1, PTEN, DCAF16, SBK1, BRWD3, DLG1, GALNT13, CHAF1A, CD300LD-AS1, RTP5, POLR1B, FLJ36848, RPS26P11, ZFAND1, KRT17P5, KTN1, SLFN12, HNRNPH3, SKOR1, PDZD2,
PPFIA1, FAM215A, ALDH1L2, ZC3H11A, MYH6, F11, TXNDC2, ABCD2, CCR9, RBPJP6, SNRPEP4, TP53TG5, ZNF33A, KRIT1, KRTAP10-5, HOXC6, IRGM, SPMIP3, KRTAP5-2, ZNF267, C19orf38, PDCL2, LINC02914, CSPG4, HSH2D,
ABCA7, NATD1, CATSPER4, TADA2A, TREM2, RRP15, CACNA2D4, ETV3, AUTS2, ANKRD13C, GDF3, RPL12, NBPF10, RAB17, SASH3, SECISBP2, OR3A3, NDUFS5P2, HLA-F-AS1, LOC284912, LRRC70, EIF3M, VSIG4, CLPSL2, SAXO1,
TXLNGY, TLX2, ABCC4, OR52K2, CCDC163, STING1, PRDM15, KRTAP3-1, PARVG, HCLS1, NUMB, PPBPP2, EIF5AL1, ZNF222, FOXL2, CYP4B1, ZNF772, USP3, NAP1L1, ARB2A, NID2, IFT88, GAL3ST2, RPL29, ANAPC15,
C1GALT1C1, OC90, CSF1R, CXCR1, TAF1C, NBPF8, HNRNPA3P1, OPHN1, METTL25, SYK, ATP13A5, MBTD1, CYP21A2, SIX5, OR1A2, VSIG1, TRPM7, C9orf85, PSMA3-AS1, SACK1E, CCR3, SIRPD, YBEY, CIB3, CCDC185,
CLPSL1, PRAMEF7, MCUR1, CBLC, NKTR, PLAC8, TTC16, LINC00239, MAZ, NAA11, LOC441528, KLF1, CLOCK, OR10K1, ANP32B, MSL2, CCDC57, RPL17P50, CD300E, FOLR2, NBEA, TLK2, C8orf74, DCP2, HAVCR2,
DENND5B, ETHE1, TYROBP, UNC13D, RMND5A, UBE3A, PTGS1, LOC283588, RAG1, RHBDF2, VSIR, APOA4, TNFRSF8, CLEC10A, DNAI2, ARL5B, FAM9B, EGFEM1P, NEMF, C16orf96, TM9SF3, CSPP1, USP47, TREM1, NPLOC4,
MYL4, ARID2, MIAT, SASS6, CUL5, RPS14, ESPN, LOC732272, GAFA3, C1QB, TPP2, PPP6C, GAGE6, ZFYVE16, EFR3B, NSFP1, SOFU1, SOWAHB, UXT, IDO2, DOP1A, ICAM3, VHRT, RESF1, ANP32BP1,
LINC01551, SYNGAP1, TSSK1B, TAAR2, CRPPA, UHMK1, INPP5D, GOLGA6C, ORC2, TRIM44, CABP4, ZNF674, RTN4RL2, DENND11, PRAC1, CCNT1, RMI1, MTERF4, ZACN, RNF222, GRIA1, RPL13P5, PLEK, KLHL20, TMEM213,
PLA2G4A, SEC24A, SOX5, SEMA3A, LCE3A, CD53, ADGRF1, PRG2, PALMD, CD300C, SYDE1, SCNN1D, TTLL5, H1-7, MFAP3

Low expression (368):
SYAP1, NR1H3, CDC42EP4, P3H4, ZNF19, AAMP, SMIM12, CENPS, CTSLP6, DYNC2I2, NEURL3, NR2F6, MAD1L1, CPNE2, SMPD1, GPKOW, PEF1, PEPD, SLC50A1, ABCF3, RAB21, KAT5, KHDC1, PRMT6, AARS1,
LRPAP1, ASPRV1, MAGED2, PGAM1P8, LOC554206, CNP, FOS, CTSL3P, GCAT, CUL9, ZMYND10, COG8, ST6GALNAC5, POR, HSPA1B, BABAM2, CLXN, KIF22, RARRES1, CWF19L1, SCX, TUBB4B, MAPK4, SNTA1, RHOBTB2,
TSEN34, NSMCE3, PNMA1, SERPINB8, PMPCA, NDN, ENO1, TAF7, ZNF205-AS1, COL24A1, MRPS26, PRXL2C, THSD7B, GMPPA, TUBGCP4, REPS2, ZNF346, NOP56, MVK, SMG9, VPS33B, TTC7A, ATG7, NDUFAF1, GNPTG,
MANBAL, TANGO2, SDHAF1, RRP8, SFI1, FARSA, PSPH, GPT2, ECHS1, NUBPL, TUBGCP2, CSTPP1, PTCD1, MED29, TBCCD1, GOLM1, ZBTB11-AS1, OSR1, SLC16A10, FBXW9, PPP1R12C, RHPN2, PCSK7, TTC4, GTF2IRD2P1,
CCDC12, CFAP20, VSTM2A, ASH2L, CHLSN, COA3, KBTBD4, FAM20B, MED24, PEMT, SLC3A2, PDRG1, TFG, MRPL28, LANCL2, VPS35, SCAMP1-AS1, SAMD15, SNAP47, SPAG8, LOC100128361, MED18, LMNA, CDC123, TELO2,
NOMO2, SNAPC5, ITPKC, TFE3, SLC25A15, XRCC6, IL17REL, RIC8A, STIP1, HSD17B12, IFT43, PLXNB1, TIMM44, FDPS, NAGK, ODF1, MAGEF1, SLC25A43, ACAD9, USP5, UBC, STUB1, ZNF106, RFC2, ATRIP,
MRPL4, PPP1R16A, MRPL27, SAMM50, ALKBH4, KAT14, HTR2A, TMED9, DHRS1, LARS2, ZCCHC18, MYOM1, MROH8, IL12A, ZBTB16, RBM23, CENPVL1, H6PD, PRMT7, GPC1, TCTN1, EXOG, AGK, PSMA5, ULK2,
TIMM22, AHSA1, NWD2, LPIN3, LRATD1, TFPT, SLC34A2, MAGED1, PNPLA6, TMED1, TRUB2, MPI, CTSL, TRPC4AP, NQO2, P4HB, IMMT, ATP6V0D1, DUS2, GRIN2C, GATD3, C11orf68, ARHGAP22, MRTO4, MCOLN1,
TMEM187, CTSO, ERAP1, LOC100133091, NSFL1C, ZNF653, TSR3, POTEI, PPP2R5D, DDIT3, EDARADD, LIG1, LRRC47, FBXO7, FAF1, USP46-DT, TAF6L, EPDR1, NDEL1, TCTN3, ADPRS, KLHL22, PUF60, URM1, OAZ1,
PSTPIP2, TUBB7P, NBAS, CD81, TPI1P2, PGAM4, ARID5B, SLC25A21-AS1, KCNMB2, ASB6, FLII, POLR2C, UBE3B, MMAB, DTD1, RPS19BP1, MED16, STOX2, C8orf44, LRRIQ3, APEH, PYGB, CIAO3, CIAPIN1, ARHGEF40,
PRPH2, SNX9, ZNRD2, ZNF510, MKRN2, BCS1L, TRAFD1, TRMU, ISOC1, OR2Y1, NRBP1, MTCH1, WDR83OS, MAP1LC3BP1, PIM3, PPIL1, RRP1, DNAJC5B, DNPEP, ST20-AS1, SCLY, TMEM25, AP3D1, NDUFS2, MCF2L2,
BSG, EXOC7, COASY, KCTD17, ATP13A1, TPI1, NDUFA9, RNF31, CHMP6, WDR1, OAT, PRPF4, ATP9B, ZNF408, TRIM48, IGSF11, SPAG7, E4F1, SLC10A4, CIMIP2A, TSPAN11, ATG9A, DNTTIP1, ZFYVE19, ACTN1,
IFT122, SUOX, TCEA2, CLPTM1L, RBBP7, SLC24A3, PLEKHJ1, SEC16A, TACO1, C1orf74, KLHDC8A, HS1BP3, TFCP2, VPS16, TIMM29, CDC34, GRWD1, PSMD4, ANKRD54, TJAP1, PIGC, DPF2, ZNF76, NRP2, TXNRD3,
BGN, MARS1, FEM1A, PFKL, PSAP, CRAT, STMN1, PSMC3, PGS1, GNB2, NUB1, AP5S1, SPESP1, OGFOD2, MRI1, JMJD4, BHLHE40, CCAR2, SLC38A12, IFFO1, NAGPA, MRPL46, FNTB, NOL3, ELMO2,
DHCR7, DHX30, HABP4, SPMIP6, RILPL1, NDUFA8, NELFE, EDC3, FADD, SPG7, GATD1, RNF217, WASH2P, RNH1, FASTKD4, ADRA1B, WDR6, CD99L2
